# Short 4th metacarpal (HP:0010044)

Organism: Homo sapiens
Source: Enrichr library Human Phenotype Ontology
Set type: genes associated with a phenotype
Resource: http://www.human-phenotype-ontology.org/

Genes (9):
- DCHS1 (dachsous cadherin-related 1)
- FAT4 (FAT atypical cadherin 4)
- FLNA (filamin A)
- GLI3 (GLI family zinc finger 3)
- LBR (lamin B receptor)
- PTCH1 (patched 1)
- PTCH2 (patched 2)
- SHOX (SHOX homeobox)
- SUFU (SUFU negative regulator of hedgehog signaling)
